Disease: ciliopathy
Species: Mus musculus
Database: Rat Genome Database disease ontology annotations
Description: A syndrome associated with mutations encoding defective proteins, which result in either abnormal function formation or function of cilia.
Identifier: DOID:0060340
Synonyms: ciliopathies
Parent terms: is a monogenic disease; is a syndrome; is a Multiple Abnormalities
Child terms with annotated genes: Alstrom syndrome (4); Joubert syndrome (82); Meckel syndrome (30); Caroli disease (3); Alsahan-Harris syndrome (1); Bardet-Biedl syndrome (44); Ciliary Motility Disorders (96)
Evidence codes: IAGP association of genotype and phenotype; ISO sequence orthology

Genes annotated directly (23):
- B9d2 (B9 protein domain 2): ISO from ClinVar PMID:25741868
- Mks1 (MKS transition zone complex subunit 1): ISO from ClinVar
- Cc2d2a (coiled-coil and C2 domain containing 2A): ISO from ClinVar PMID:19777577
- Wdr19 (WD repeat domain 19): IAGP from MouseDO; IAGP PMID:22228095; ISO from ClinVar PMID:25741868
- Cibar1 (CBY1 interacting BAR domain containing 1): ISO from CTD PMID:30395363
- Katnip (katanin interacting protein): ISO from ClinVar PMID:25741868
- B9d1 (B9 protein domain 1): ISO from ClinVar PMID:24886560
- Dync2h1 (dynein cytoplasmic 2 heavy chain 1): ISO from ClinVar PMID:25741868
- Tctn3 (tectonic family member 3): ISO from ClinVar PMID:22883145
- Cep83 (centrosomal protein 83): ISO from ClinVar PMID:25741868
- Zfp423 (zinc finger protein 423): ISO from ClinVar PMID:25741868
- Cep104 (centrosomal protein 104): ISO from ClinVar PMID:25741868
- Ofd1 (OFD1, centriole and centriolar satellite protein): ISO from ClinVar PMID:25741868
- Sclt1 (sodium channel and clathrin linker 1): IAGP from MouseDO; ISO from ClinVar PMID:16199547
- Tmem231 (transmembrane protein 231): ISO from ClinVar PMID:16199547
- Togaram1 (TOG array regulator of axonemal microtubules 1): ISO from ClinVar PMID:25741868
- Pkhd1 (polycystic kidney and hepatic disease 1): ISO from ClinVar PMID:25741868
- Nek4 (NIMA (never in mitosis gene a)-related expressed kinase 4): ISO from ClinVar
- Tbc1d32 (TBC1 domain family, member 32): ISO from ClinVar PMID:25741868
- Cc2d1a (coiled-coil and C2 domain containing 1A): ISO from ClinVar PMID:25741868
- 2700049A03Rik (RIKEN cDNA 2700049A03 gene): ISO from ClinVar PMID:16199547
- Wdr44 (WD repeat domain 44): ISO from ClinVar PMID:25741868
- Tmem67 (transmembrane protein 67): ISO from ClinVar PMID:25741868

Genes annotated directly: IAGP from MouseDO (4):
- Wdr11 (WD repeat domain 11)
- Fuz (fuzzy planar cell polarity protein)
- Spry2 (sprouty RTK signaling antagonist 2)
- Kif7 (kinesin family member 7)

Further genes annotated to more specific terms (191):
Dnaaf2, Cep295, Slit3, Drc2, Pcsk5, Odad1, Rsph3a, Ccdc28b, Nin, Tctn1, Scn4a, Kif14, Dnaaf11, Tctn2, Cfap418, Arl3, Ap1b1, Heatr6, Nme8, Drc4, Mpeg1, Cfap74, Dnai2, Pgk1, Fam149b,
Daw1, Il12rb2, Stk36, Dvl1, Arhgap29, Nfkb1, Cfap221, Ttc8, Cfap300, Phldb1, Cby1, Nphp1, Cftr, Angpt2, Gli2, Rpgrip1, Cfap54, Dnah5, Bbs1, Nphp3, Bbip1, Fto, Tmsb4x, Rcor1, Arl13b,
Mbl2, Dnah7b, Bbs5, Odad2, Ift57, Lrrc56, Ccdc172, Dnah11, Dnaaf6, Rpgr, Ccdc40, Brwd1, Dnal1, Sdccag8, Pdia6, Ctla4, Ccdc39, Plk4, Spef2, Ift122, Cplane1, Prmt9, Dnai1, Rsph4a, Stx3,
Sufu, Cfap298, Bbs4, Evc2, 4933427D14Rik, Tmem218, Gli1, Ift74, Comt, Pdpr, Tmem138, Stxbp1, Zmynd10, Slit2, Dpcd, Kcnn4, Cep41, Hydin, Parp6, Alms1, Ciroz, Tmem216, C2cd3, Wdpcp, Dnah6,
Cep290, Dnaaf19, Clxn, Trim25, Rsph1, Arl6, Bbs2, Arl6ip6, Nf1, Pkd2, Crb2, Ttc12, Armc9, Lrrc34, Rlig1, Pkd1, Bbs12, Cep55, Ttll1, Ift27, Nme5, Tmem237, Esr2, Crebbp, F8,
Cep120, Mkks, Dnaaf5, Odad3, Rpgrip1l, Nos1, Tubb4b, Nrp1, Trim32, Dnah1, Cspp1, Micall2, Kcnh2, Tspoap1, Trappc3, Tnni3, Samd9l, Tmem17, Pibf1, Bbs10, Pde6d, Spag1, Ift38, Bbs7, Rag1,
Dnaaf4, Zic1, Ahi1, Ift172, Sox8, Wdr48, Ttc21b, Mcidas, Gipc3, Tmem107, Ccno, Tango2, Afg2a, Kank1, Lsm7, Cenpf, Dnah9, Nek10, Dnajb13, Txndc15, Dnah8, Drc1, Dnaaf1, Lztfl1, Mcm8,
Camsap1, Cimip2b, Odad4, Smad6, Foxj1, Gas2l2, Ttc6, Cybb, Trp73, Rsph9, Bbs9, Inpp5e, Nphp4, Dnaaf3, E2f6, Glis2
